Organism: Rattus norvegicus
Source: Rat Genome Database disease ontology annotations
Evidence codes: ISO sequence orthology

Genes annotated directly (2):
- mt-Nd5 (NADH dehydrogenase 5, mitochondrial): ISO from ClinVar PMID:20018511
- Atp5f1d (ATP synthase F1 subunit delta): ISO from OMIM; ISO from ClinVar PMID:25741868

Disease: mitochondrial complex V (ATP synthase) deficiency nuclear type 5
A mitochondrial complex V (ATP synthase) deficiency that has material basis in homozygous mutation in the ATP5F1D gene on chromosome 19p13.3.
Identifier: DOID:0070463
Synonyms: ATP5F1D-RELATED CONDITION; MC5DN5; MITOCHONDRIAL COMPLEX V (ATP SYNTHASE) DEFICIENCY, ATP5F1D TYPE
Parent terms: is a autosomal recessive disease; is a mitochondrial complex V (ATP synthase) deficiency
